# regulation of amino acid metabolic process

Organism: Candida tropicalis MYA-3404
Source: Gene Ontology annotations
Aspect: biological process
Evidence codes: IEA electronic annotation

Any process that modulates the frequency, rate or extent of the chemical reactions and pathways involving amino acids.

Genes annotated directly (2):
- CDC53 (cullin): acts upstream of or within, IEA
- STP2 (Stp2p): acts upstream of or within, IEA

Further genes annotated to more specific terms (2):
- DAL81 (Dal81p)
- PUT3 (Put3p)

Identifier: GO:0006521
Synonyms: regulation of amino acid metabolism
Parent terms: is a regulation of primary metabolic process
Regulates: regulates amino acid metabolic process
Child terms with annotated genes: positive regulation of amino acid metabolic process (1); regulation of amino acid biosynthetic process (2); regulation of L-proline catabolic process (1)
